dUTP catabolic process (GO:0046081)
Mus musculus, miEAA, GO Annotations indirect mature

microRNAs (1):
mmu-miR-3470a
